# Nevus, Epidermal (Disorder)

Organism: Homo sapiens
Source: Harmonizome dataset DisGeNET Gene-Disease Associations
Set type: disease
Association: gene-disease associations curated from genetic association studies
Measurement: genetic association by data aggregation from genome-wide association and other genetic association studies

Genes (13):
AKT1, COL7A1, EGFR, FGF23, FGFR3, HRAS, KRAS, KRT1, KRT10, NRAS, NSDHL, PIK3CA, PTEN

Link: https://www.disgenet.org/browser/0/1/0/C0334082
